Organism: Mus musculus
Source: Mouse Genome Informatics, Mammalian Phenotype annotations of single-gene genotypes

Genes whose perturbation gives this phenotype (5):
- Ptprc (protein tyrosine phosphatase receptor type C): Ptprc<loc>/Ptprc<loc>
- Zap70 (zeta-chain (TCR) associated protein kinase): Zap70<m1Saka>/Zap70<m1Saka> PMID:14647385
- Lrrc8a (leucine rich repeat containing 8A VRAC subunit A): Lrrc8a<tm1.1Geha>/Lrrc8a<tm1.1Geha> PMID:24752297
- Lat (linker for activation of T cells): Lat<tm1.1Mal>/Lat<tm1.1Mal> PMID:12065839
- Elk4 (ETS transcription factor ELK4): Elk4<tm1Rtr>/Elk4<tm1Rtr> PMID:14770179

Further genes annotated to more specific terms (21):
Cd8a, Rasgrp1, Il2rb, Itk, Ptpn2, Tnfrsf25, Cd40lg, Prkcq, Ccl21a, Cd74, Il6st, Lcp2, H2-DMa, Vav1, Tnfsf10, Immp2l, Tnfrsf11a, Fyn, Tox, Themis, Fas

Phenotype: abnormal T cell selection
any anomaly in the process through which T cells that express T cell receptors that are restricted by self MHC protein complexes and tolerant to self antigens are selected for further maturation
Identifier: MP:0004917
Parent terms: is a abnormal T cell differentiation
Child terms with annotated genes: abnormal negative T cell selection (15); abnormal positive T cell selection (15)
